# memory B cell differentiation

Organism: Rattus norvegicus
Source: Gene Ontology annotations
Aspect: biological process
Evidence codes: IEA electronic annotation; ISO sequence orthology

The process in which a B cell acquires the specialized features of a memory B cell. Memory B cells are cells that can respond rapidly to antigen re-exposure by production of high-affinity antibody.

Genes annotated directly (1):
- St3gal1 (ST3 beta-galactoside alpha-2,3-sialyltransferase 1): involved in, IEA; ISO

Identifier: GO:0002319
Synonyms: memory B lymphocyte differentiation; memory B-cell differentiation; memory B-lymphocyte differentiation
Parent terms: is a mature B cell differentiation involved in immune response; is a immunological memory formation process
